Organism: Homo sapiens
Source: Enrichr library Rare Diseases AutoRIF ARCHS4 Predictions
Set type: genes associated with a disease
Resource: https://amp.pharm.mssm.edu/geneshot/

Genes (200):
A1CF, ABCB4, ABCC2, ABCG8, ACOX2, ACSM5, ACY1, ADH1C, ADH6, AGT, AGXT, AHCY, AHSG, AKR1C4, ALB, ALDH4A1, AMBP, ANG, ANGPTL3, APH1A, APOA2, APOA5, APOB, APOC1, APOC2,
APOC3, APOC4-APOC2, APOH, APOM, ARG1, ARHGEF16, ASGR1, ASGR2, ASL, ASS1, BAAT, C2, C3, C4A, C4BPA, C5, C8A, C8B, CCL15-CCL14, CERS2, CES2, CFB, CFI, CLUH, CPB2,
CPN1, CREB3L3, CYP2C18, CYP2C9, CYP2D6, CYP4F12, DERL3, DMBT1, DPYS, DUSP9, E2F1, EIF3B, EIF4G1, ENTPD5, EPS8L2, EPS8L3, ESRRA, F11, F12, F5, F7, FABP1, FGA, FGB, FGFR4,
FGG, FGL1, FMO5, FTCD, G6PC1, GANAB, GJB1, GLUD1, GLYCTK, GMDS, GPC3, GPT, HAO1, HDGF, HDLBP, HGD, HGFAC, HKDC1, HNF4A, HP, HPD, HPN, HPR, HPX, HRG,
HSD17B6, HYAL1, IARS2, IGFBP1, INHBC, ITIH1, ITIH2, ITIH3, ITIH4, KHK, KIAA2013, KNG1, LRP5, LRRC59, MAT1A, MBL2, MGAT4B, MLEC, MLXIPL, MOGAT2, MOGS, MST1, MST1P2, MTTP, NOMO1,
NOMO2, NOP9, NR1H4, NR1I2, OAF, ORM1, ORM2, ORMDL3, OTC, P4HB, PAH, PCK2, PCYT2, PDIA4, PDIA6, PLA2G12B, PLA2G2A, PLCB3, PLG, POR, PPIB, PRAP1, PROC, PRODH2, PTPRH,
RAB17, RBP4, RBP5, RP11-903H12.5, RP4-608O15.3, RRBP1, SAA4, SEC16B, SEC61A1, SELENOP, SEMA4G, SEPHS2, SERPINA1, SERPINA11, SERPINA4, SERPINA5, SERPINA7, SERPINC1, SERPIND1, SERPINF2, SHMT1, SLC22A1, SLC22A7, SLC25A10, SLC27A2,
SLC2A2, SLC38A3, SLC39A14, SLC39A5, SLC39A7, SLC5A9, SLCO1B1, SMLR1, SPINK4, SUCLG2, SURF4, TDO2, TF, TM4SF5, TMEM214, TMEM82, TMPRSS6, TRIM15, TST, TXNDC5, UGT1A4, UGT2B10, UGT2B4, UGT2B7, VTN

Set: Labrador lung
